Organism: Homo sapiens
Source: Harmonizome dataset GO Biological Process Annotations 2023
Set type: biological process
Association: gene-biological process associations from curated gene annotations
Measurement: association by literature curation

Genes (35):
ANKFN1 CDK5RAP2 CENPA CLASP1 CLASP2 DCTN1 DYNLT1 ENKD1 ESPL1 FBXW11 GJA1 GPSM1 GPSM2 HDAC3 HTT INSC ITGB1 KAT5 KPNB1 MAD2L1 MAPRE1 MISP NDC80 NDE1 NDEL1
NSFL1C NUMA1 NUSAP1 PAFAH1B1 PKHD1 PLK1 SAPCD2 SPDL1 UBXN2B ZW10

Set: establishment of mitotic spindle localization
The cell cycle process in which the directed movement of the mitotic spindle to a specific location in the cell occurs. (Gene Ontology, GO_0040001)
Link: http://amigo.geneontology.org/amigo/term/GO_0040001
